Organism: Rattus norvegicus
Source: Rat Genome Database disease ontology annotations
Evidence codes: ISO sequence orthology

Genes annotated directly (1):
- Myo1e (myosin IE): ISO from OMIM; ISO from ClinVar PMID:21756023

Disease: focal segmental glomerulosclerosis 6
A focal segmental glomerulosclerosis that has material basis in an autosomal recessive mutation of the MYO1E gene on chromosome 15q22.2.
Identifier: DOID:0111131
Synonyms: FSGS6; MYO1E-RELATED CONDITION
Parent terms: is a autosomal recessive disease; is a focal segmental glomerulosclerosis
